Organism: Mus musculus
Source: MSigDB 2026.2.Mm, Mammalian Phenotype Ontology

Members (84):
Actg1, Ambra1, Amt, Apaf1, Apbb2, Arhgap35, Arl13b, Atmin, Brca1, Cep97, Cnnm2, Cwc22, Cyp26a1, Dact1, Dlg5, Dnm1, Dync2i2, F2r, Fgfr1, Fkbp8, Foxc2, Foxp4, Gpr161, Grhl2, Grhl3,
Gt(ROSA)26Sor, Ift140, Itgb1, Itpk1, Kitl, Krt14, Lasp1, Lmx1a, Lrp6, Map3k4, Marcksl1, Mbd6, Mdfi, Med31, Mesp2, Myb, Nalcn, Nog, Nxn, Ovol2, Pax3, Pccb, Pdgfc, Pdgfra, Pkd1,
Plxnb2, Prrx1, Ptk7, Rab23, Rapgef2, Rbbp4, Rbm22, Rpl38, Sestd1, Shroom3, Smg5, Snai2, Snx3, Sp8, Supt20, Suz12, T, Tbr1, Tctn1, Tgfb2, Tmem132a, Traf4, Trp53bp2, Trpm6, Tulp3,
Ubr2, Ufsp2, Vangl2, Wnt3a, Xpo1, Xpo5, Zc3h11a, Zc3h4, Zic2

Set: MP_SPINA_BIFIDA
common congenital midline defect of fusion of the vertebral arch
Exact source: MP:0003054
